# PMC3391329 F3

Organism: Homo sapiens
Source: Enrichr library PFOCR Pathways 2023
Set type: genes read from a pathway figure of a published paper
Resource: https://pfocr.wikipathways.org/

Genes (12):
- BAD (BCL2 associated agonist of cell death)
- CBL (Cbl proto-oncogene)
- FAS (Fas cell surface death receptor)
- FOXO1 (forkhead box O1)
- G6PC1 (glucose-6-phosphatase catalytic subunit 1)
- GRB2 (growth factor receptor bound protein 2)
- INS (insulin)
- INS2
- INSR (insulin receptor)
- MTOR (mechanistic target of rapamycin kinase)
- RHEB (Ras homolog, mTORC1 binding)
- TSC2 (TSC complex subunit 2)

Study: PMC3391329
